Disease: neurofibroma of spinal cord
Species: Homo sapiens
Database: Rat Genome Database disease ontology annotations
Identifier: DOID:13742
Synonyms: SPINAL NEUROFIBROMA
Parent terms: is a spinal cancer; is a neurofibroma
Evidence codes: IAGP association of genotype and phenotype

Genes annotated directly (1):
- NF1 (neurofibromin 1): IAGP from ClinVar
